# PMC6289345 F5

Organism: Homo sapiens
Source: Enrichr library PFOCR Pathways 2023
Set type: genes read from a pathway figure of a published paper
Resource: https://pfocr.wikipathways.org/

Genes (10):
- CYP1A2 (cytochrome P450 family 1 subfamily A member 2)
- CYP2A4
- CYP2A5
- CYP2A6 (cytochrome P450 family 2 subfamily A member 6)
- CYP2C19 (cytochrome P450 family 2 subfamily C member 19)
- CYP3A4 (cytochrome P450 family 3 subfamily A member 4)
- UGT2B35
- UGT2B36
- UGT2B4 (UDP glucuronosyltransferase family 2 member B4)
- UGT2B7 (UDP glucuronosyltransferase family 2 member B7)

Study: PMC6289345
